# PD232212

Organism: Homo sapiens
Source: Probes & Drugs

Targets (7):
- FFP: biochemical pActivity 4.1
- NPSR1 (neuropeptide S receptor 1): biochemical pActivity 6.1
- HTT (huntingtin): biochemical pActivity 5.55
- KDM4E (lysine demethylase 4E): biochemical pActivity 4.45
- ALDH1A1 (aldehyde dehydrogenase 1 family member A1): biochemical pActivity 5.05
- HPGD (15-hydroxyprostaglandin dehydrogenase): biochemical pActivity 4.65
- HSD17B10 (hydroxysteroid 17-beta dehydrogenase 10): biochemical pActivity 4.45
